ZNF662 (zinc finger protein 662)
Homo sapiens, ChEA3 tissue library, cervix

Content: genes co-expressed with the factor in samples of this tissue

Co-expressed genes (300):
SIGLEC15, TNF, CXCL14, CCL3, PILRA, BCL2A1, RPL24P8, FBXO6, SH2D1A, ADGRE3, RPL21P13, AQP9, CARD16, TLR4, SERPINA1, CD48, Z97634.3, LY96, QPCT, TMEM71, CH17-60O17.11, IGHVII-44-2D, GPR65, CH17-8C20.5, IL1RN,
CLEC7A, GBP2, GPR183, SELENOK, GCA, GMFG, CD69, PLEK, KCNJ2, RPS18P13, RGS2, PNPLA8, NAMPTP1, FCGR2B, CCL3L3, IRAG2, SINHCAFP3, TNFSF13B, KLRB1, ATAD3C, TMEM35B, TREM1, RP11-231P20.2, AL513523.1, AL513523.2,
TYROBP, LY86, GPR84, RP11-1046B16.1, MS4A4A, MS4A6A, CCL4, APBB1IP, AC073055.2, LRRC56, RASSF2, LCP2, NLRP3, RNASE6, NRBF2, BMPR1B, CTSS, CD53, CAMK2B, EAF2, ATP5F1EP2, CD86, TAGAP, HSD17B11, LILRB2,
CLEC2B, APOBEC3A, PHACTR1, LRRC69, PLBD1, FGL2, SERPINB9, PIK3AP1, MEFV, KMO, CASP1, ZPR1, RP5-859M6.1, CCL4L2, NEDD4L, NEUROD2, LST1, AIF1, CYRIA, MRPL33, ALOX5AP, VNN3P, MNDA, HLA-DMA, GIMAP1,
EREG, TNFAIP6, LAMTOR3, RGS18, ZEB2, ACTG1P17, PLAUR, RP11-864N7.2, IGSF6, ARHGAP15, FPR1, CKLF, ARHGDIB, NMI, PECAM1, YPEL5, TPMT, GK, RGS1, CCRL2, FCGRT, NR1I3, CTD-2521M24.4, RHOH, CDH17,
SP140, GLRX, COMMD6, SELL, TBXAS1, ST8SIA4, AK9, PDCL3, MAFF, HCLS1, IL1B, AC096775.2, SDCBP, LYZ, TMBIM4, COX17, FCGR3A, CCL7, AMZ2P1, THEMIS2, AC013404.1, TANK, FCAR, ZNF302, FCGR3B,
PTPRC, AC092155.1, ENTPD1, CKLF-CMTM1, ZNF277, RALYL, BAZ2B, LILRA1, RUNX3, RENBP, GLIPR2, FCRL2, CYTIP, EIF1B, CD3D, LCP1, XCL2, BST1, LSM3, CTB-63M22.1, YWHAQP5, NPC2, NFKBID, TLE4, GIMAP2,
STAT4, CLEC4E, EVI2B, LGALS2, MRPS33, DPH3, TRIM22, AHDC1, STX11, DAPP1, ACSL6, CADM1, CSTA, ITGAX, RPL34P26, DEFA1, FGF23, ZNF267, IAH1, EVI2A, CCDC152, TMSB4XP4, IFNGR1, DNAJC15, PCDHA5,
CSF2RB, CPB1, APOBEC3G, TMEM50B, PELI1, TRAT1, CPPED1, LILRA3, CWC25, RPL21P11, NPL, R3HDM2P2, ADAM28, CLEC4A, MRPS18C, DHRS7, RP11-570L14.1, CD84, ATP5PF, ACSL1, ASAH1, ARHGAP25, MAN1C1, COXFA4L3, ZNF790,
RNF13, HCAR2, AL592183.1, FTH1P10, S100B, NCF2, CASS4, LILRA6, ZNF665, MYLIP, RNASET2, P2RY13, GNG10, P2RX4, LPAR4, NAMPT, CSF3R, CIRSR, MAEA, RP11-553N16.1, GMFB, RP11-188I24.1, TNFRSF1B, TMEM130, MMP25,
GTF2H5, SLC9A4, WASHC3, HCST, CD28, DYNLT1, RAMAC, S100A12, SRGN, ATP6V0E1, ALPK1, SAMSN1, RP11-745O10.4, XCL1, HLA-DPA1, GPR132, PNRC1, CHURC1-FNTB, GIMAP4, LCMT2, RNASE2, VPS29, CD58, CCNH, RP11-139K1.2,
SHOC2, RPL3P4, CASP4, FPR3, RSU1, AIM2, RASGEF1B, PDGFA, FYB1, IL23A, KCNN1, TNIP3, ZNF396, RPS4XP16, KCNJ15, RPL10P3, B2M, TNFAIP8, S100A8, MXD1, CXCL16, CHST5, EYA1, NBN, FERMT3
